Organism: Homo sapiens
Source: MSigDB 2026.2.Hs, GO biological process

Members (194):
ADAMTS18, ALOX12, ANXA1, APOE, ARG1, ARG2, ASCL2, ATM, BANK1, BMP4, BPI, BTK, BTLA, BTN2A2, C1QTNF1, CBFB, CBL, CBLB, CD200, CD274, CD300A, CD300LF, CD33, CD69, CD84,
CD9, CDKN2A, CEACAM1, CEBPB, CLEC12A, CLNK, CNR2, CR1, CRTAM, CSK, CST7, CTLA4, CTSG, CX3CL1, CYGB, DAPL1, DLG5, DUSP3, EMILIN1, ENPP3, F2, FAM76B, FCGR2B, FER, FGL1,
FGR, FN1, FOXJ1, FOXP3, FYN, GAL, GCLC, GLI3, GLMN, GNRH1, GPER1, GPNMB, GRN, HAVCR2, HFE, HLA-DRB1, HLA-E, HLA-G, HMGB1, ID2, IFNA2, IFNB1, IFNL1, IHH, IL10,
IL2, IL31RA, IL4I1, ILDR2, INHA, INHBA, IRF1, JAK3, LAG3, LAPTM5, LAX1, LDLR, LGALS1, LGALS3, LGALS9, LGALS9B, LGALS9C, LILRB1, LILRB2, LILRB4, LOXL3, LRFN5, LST1, MDK, MICA,
MILR1, MIR125A, MIR130A, MIR181B1, MIR181C, MIR185, MIR21, MIR27A, MIR30B, MNDA, NOS3, NR1D1, NR1H3, PAG1, PARP3, PDCD1, PDCD1LG2, PDGFA, PDGFB, PDGFRA, PIBF1, PLA2G2A, PLA2G2D, PLA2G2F, PLA2G5,
PRKAR1A, PRKCD, PRKG1, PRNP, PSMA1, PSMA2, PSMA3, PSMA4, PSMA5, PSMA6, PSMA7, PSMB1, PSMB10, PSMB2, PSMB3, PSMB4, PSMB8, PSMB9, PTPN11, PTPN2, PTPN22, PTPN6, PTPRC, RAG2, RC3H1,
RC3H2, RIPOR2, RUNX1, RUNX3, SAMSN1, SCRIB, SDC4, SERPINE2, SFRP1, SH2B3, SLC4A2, SMAD7, SOCS1, SOCS5, SOX11, SPN, SRC, STAT5A, SYT11, TAFA3, TARM1, TBX21, THBD, TIGIT, TIPE2,
TMEM131L, TMX1, TNFAIP3, TNFRSF13B, TNFRSF14, TNFRSF21, TNFSF18, TNFSF4, TREM2, TWSG1, TYROBP, UFL1, VSIG4, VSIR, VTCN1, XCL1, ZBTB7B, ZC3H12A, ZC3H8

Gene set: GOBP_NEGATIVE_REGULATION_OF_CELL_ACTIVATION
negative regulation of cell activation
Exact source: GO:0050866
